GO term: XPC complex
Species: Caenorhabditis elegans
Database: Gene Ontology annotations
Description: A nucleotide-excision repair complex that is involved in damage sensing during global genome nucleotide excision repair (GG-NER). It is part of the pre-incision (or initial recognition) complex bound to sites of DNA damage. In human, it is composed of XPC, RAD23B and CETN2.
Identifier: GO:0071942
Parent terms: is a nucleotide-excision repair complex
Aspect: cellular component
Evidence codes: IBA biological aspect of ancestor

Genes annotated directly (1):
- xpc-1 (XPC (Xeroderma Pigmentosum group C) DNA repair gene homolog): part of, IBA
